GOBP_PYRIMIDINE_NUCLEOSIDE_CATABOLIC_PROCESS
Mus musculus, MSigDB 2026.2.Mm, GO biological process

pyrimidine nucleoside catabolic process

Exact source: GO:0046135

Members (5):
- Upp1 (uridine phosphorylase 1)
- Cda (cytidine deaminase)
- Upp2 (uridine phosphorylase 2)
- Dpyd (dihydropyrimidine dehydrogenase)
- Upb1 (ureidopropionase, beta)
